Organism: Homo sapiens
Source: Harmonizome dataset GeneRIF Biological Term Annotations
Set type: biological term
Association: gene-biological term associations from literature-supported statements describing functions of genes
Measurement: association by literature curation

Genes (7):
MIR133A1 MIR206 NUMB CYP2F1 MIR1-1 HMGA2 MIR133B

Gene list: ofthe
